# coronary thrombosis

Organism: Homo sapiens
Source: Rat Genome Database disease ontology annotations
Evidence codes: EXP inferred from experiment; IAGP association of genotype and phenotype

Coagulation of blood in any of the CORONARY VESSELS. The presence of a blood clot (THROMBUS) often leads to MYOCARDIAL INFARCTION.

Genes annotated directly (3):
- GP6 (glycoprotein VI platelet): IAGP PMID:15306180
- PLAT (plasminogen activator, tissue type): EXP from CTD PMID:1452937
- ITGB3 (integrin subunit beta 3): EXP from CTD PMID:8598867

Identifier: DOID:11847
Synonyms: coronary artery thrombosis; coronary thromboses
Parent terms: is a thrombosis; is a coronary artery disease
